ESRRB
Homo sapiens, Harmonizome dataset JASPAR Predicted Transcription Factor Targets

estrogen-related receptor beta. This gene encodes a protein with similarity to the estrogen receptor. Its function is unknown; however, a similar protein in mouse plays an essential role in placental development. [provided by RefSeq, Jul 2008] (NCBI Entrez Gene Database, 2103)

Link: http://www.ncbi.nlm.nih.gov/gene/2103
Set type: transcription factor
Association: target gene-transcription factor associations predicted using known transcription factor binding site motifs
Measurement: association by computational motif search

Genes (55):
GRB2, CTBP2, MOB2, AGAP1, B3GNT7, HIGD1B, RTN4R, SNRPB, SYBU, ICAM2, VAMP7, PCK2, SPTLC1, INPP5E, PPP1R9A, TRAPPC3, NFYB, CCL28, PPP1R9B, MRFAP1, IRAG1, NAGS, GPRC5D, AMIGO2, GCN1,
LGI4, CADM1, SHMT1, JSRP1, CRIM1, ANKRD46, GC, SLC6A11, NADK, TRPC3, PRSS35, TMEM108, PPP6R3, RHPN1, HOMER3, NLRC5, MRPL47, UBE2Q1, MYCN, PLPPR1, DLG4, SLC31A1, GPX4, ODAD1, SLC38A3,
CAB39, STX1A, NUCKS1, CDC42, ATP6V0A2
